# Inrn, Brain

Organism: Homo sapiens
Source: singleCellBase
Tissue: Brain

Markers, PMID 32220329 (2):
- MAP2 (microtubule associated protein 2)
- SYN1 (synapsin I)

Papers: Neuroinflammation and EIF2 Signaling Persist despite Antiretroviral Treatment in an hiPSC Tri-culture Model of HIV Infection
